Set: Genetic recurrent myoglobinuria ORPHA:99845
Species: Homo sapiens
Database: Enrichr library Orphanet Augmented 2021
Set type: genes associated with a disease
Resource: http://www.orphadata.org/

Genes (103):
ADD1, AFG3L1P, ATF7, ATN1, BLCAP, BRD3OS, C22orf46P, CALM3, CBFA2T2, CCNI, CLCN6, CPSF7, CS, DCAF8, DDX24, DVL3, DYNLL2, EIF1, EIF4EBP2, ENSA, FAM168B, FAM219B, FHIP2B, GNB1, GOLGA8B,
GPATCH8, H2AZ2, HNRNPA3, HNRNPUL2, HP1BP3, IDS, IKZF4, LARP1, LENG8, LPIN1, LUC7L3, LY6G5B, LYRM7, MAP4, MAVS, MECP2, MLLT6, MLXIP, MPRIP, MRFAP1, MT-CO1, MT-CO3, MTATP6P1, MTCO1P12, MTCO3P12,
MTND1P23, MTND2P28, MYO18A, NCOA6, NSUN5P1, NUDCD3, NUDT3, OPA3, PCBP2, POGZ, POM121, PPP1R3E, PRRC2B, RAB14, RAB5B, RAB7A, RNPS1, SAMD4B, SDHC, SF1, SLC25A23, SLC35E2B, SMG7, SMIM10L1, SREBF2,
SRRM2, SRSF11, STX16, SUGP2, SUPT7L, SYNJ2BP, TARDBP, TBC1D20, TLE5, TMEM198B, TNPO2, TOB2, TP53INP2, TRIM44, UBAP1L, UBE2G2, UBE2V1, UBQLN4, UPF3A, VAMP2, VPS4A, WIPF2, YJEFN3, ZBED3, ZBTB4,
ZFP91, ZMIZ2, ZNF444
